# adherens junction assembly (GO:0034333)

Organism: Drosophila melanogaster
Source: FlyEnrichr library GO Biological Process 2018
Set type: genes annotated to a Gene Ontology biological process

Genes (19):
- PDZ-GEF (PDZ domain-containing guanine nucleotide exchange factor)
- baz (bazooka)
- Rap1 (Rap1 GTPase)
- kirre (kin of irre)
- par-6 (par-6)
- Tbcd (Tubulin-binding cofactor D)
- cindr (CIN85 and CD2AP related)
- kst (karst)
- Klf15 (Kruppel-like factor 15)
- sdt (stardust)
- Patj (patj)
- scrib (scribble)
- sns (sticks and stones)
- crb (crumbs)
- arm (armadillo)
- aPKC (atypical protein kinase C)
- alpha-Cat (alpha Catenin)
- pyd (polychaetoid)
- shg (shotgun)
